Drugs and their targets in the Therapeutic Target Database (DSigDB)
Organism: Homo sapiens
Each line gives the genes, then the name.

inhibitor of OXTR -> CHEMBL393020
inhibitor of OXTR -> CHEMBL434193
inhibitor of OXTR -> CHEMBL438849
inhibitor of OXTR -> CHEMBL395430
inhibitor of OXTR -> CHEMBL394268
inhibitor of OXTR -> CHEMBL265630
inhibitor of OXTR -> CHEMBL233080
antagonist of P2RX3 -> A-317491
inhibitor of P2RX3 -> Spinorphin
inhibitor of P2RX3 -> CHEMBL397926
inhibitor of P2RX3 -> LVAYPWT
inhibitor of P2RX3 -> CHEMBL238310
inhibitor of P2RX3 -> CHEMBL395723
inhibitor of P2RX3 -> LVVAPWT
inhibitor of P2RX4 -> CHEMBL129904
inhibitor of P2RX7 -> CHEMBL574539
inhibitor of P2RX7 -> Stylissadine A
inhibitor of P2RX7 -> Stylissadine B
inhibitor of P2RX7 -> A-740003
inhibitor of P2RX7, P2RX3 -> isoPPADS
antagonist of P2RY1 -> MRS 2179
inhibitor of P2RY1 -> CHEMBL255505
antagonist of P2RY12; drug s of P2RY12 -> Ticagrelor
inhibitor of P2RY12 -> CHEMBL502519
antagonist of P2RY12; drug s of P2RY12 -> ticlopidine
antagonist of P2RY12; drug s of P2RY12 -> clopidogrel
inhibitor of P2RY12 -> CHEMBL455536
inhibitor of P2RY12; drug s of P2RY12 -> Prasugrel
antagonist of P2RY12; drug s of P2RY12 -> Cangrelor tetrasodium
inhibitor of P2RY2 -> CHEMBL401735
agonist of P2RY2; drug s of P2RY2 -> tetrasodium[[[[(3s,5r)-5-(4-amino-2-oxo-pyrimidin-1-yl)-3-hydroxy-tetrahydrofuran-2-yl]methoxy-hydroxy-phosphoryl]oxy-hydroxy-phosphoryl]oxy-hydroxy-phosphoryl][(2r,3s,4r,5r)-5-(2,4-dioxopyrimidin-1-yl)-3,4-dihydroxy-tetrahydrofuran-2-yl]methyl hydrogen phosphate
agonist of P2RY2 -> uridine triphosphate
inhibitor of P2RY2 -> CHEMBL257495
agonist of P2RY2; drug s of P2RY2 -> Diquafosol
inhibitor of P2RY2, ENTPD1, NT5E -> CHEMBL608559
inhibitor of P2RY2, NT5E -> Acid Blue 25
inhibitor of P2RY2, P2RY6, NT5E -> CHEMBL223344
inhibitor of P2RY6, NT5E -> CHEMBL590956
inhibitor of PARG -> SureCN4158879
inhibitor of PARP1 -> CHEMBL125154
